Set: GOBP_MEMBRANE_TO_MEMBRANE_DOCKING
Species: Homo sapiens
Database: MSigDB 2026.2.Hs, GO biological process
Description: membrane to membrane docking
Exact source: GO:0022614

Members (5):
EZR ICAM1 MSN ROCK1 VCAM1
